Organism: Homo sapiens
Source: miEAA, NPInter mature

microRNAs (17):
hsa-miR-124-3p, hsa-miR-320d, hsa-miR-548k, hsa-miR-545-3p, hsa-miR-320c, hsa-miR-320b, hsa-miR-494-3p, hsa-miR-449b-3p, hsa-miR-22-3p, hsa-miR-409-3p, hsa-miR-9-3p, hsa-miR-532-3p, hsa-miR-3065-3p, hsa-miR-380-3p, hsa-miR-320a-3p, hsa-miR-556-3p, hsa-miR-1197

microRNA set: ZC3H13
